regulation of vacuole organization
Macaca mulatta, Gene Ontology annotations

Any process that modulates the frequency, rate or extent of a process involved in the formation, arrangement of constituent parts, or disassembly of a vacuole.

Identifier: GO:0044088
Synonyms: regulation of vacuole organisation
Parent terms: is a regulation of organelle organization
Regulates: regulates vacuole organization
Child terms with annotated genes: positive regulation of vacuole organization (28); regulation of lysosome organization (9); regulation of autophagosome assembly (39)
Aspect: biological process
Evidence codes: IEA electronic annotation

Genes annotated directly (1):
- MTM1 (myotubularin 1): involved in, IEA

Further genes annotated to more specific terms (49):
ANXA2, ATG2A, ATM, C9orf72, CHEK2, FEZ1, FEZ2, FLCN, GABARAP, GRN, IFT20, LAPTM4B, LOC697670, LOC700142, LRRK2, LRSAM1, MCOLN1, MOAP1, MTMR3, MTOR, PHF23, PIKFYVE, PINK1, PIP4K2A, PIP4K2B,
PIP4K2C, PPP3CB, RAB3GAP1, RAB3GAP2, RALB, RNF5, SCFD1, SEC22B, SH3GLB1, SMCR8, SNX18, SNX30, SNX4, SNX7, STING1, TBC1D12, TBC1D14, TFEB, TMEM39A, TRIM32, UBQLN2, USP33, WDR45, WIPI1
